Organism: Homo sapiens
Source: Harmonizome dataset DISEASES Text-mining Gene-Disease Association Evidence Scores
Set type: disease
Association: gene-disease associations from automated text-mining of biomedical literature
Measurement: association by text-mining

Genes (89):
- FGF23 (fibroblast growth factor 23)
- PTH (parathyroid hormone)
- ALPL (alkaline phosphatase, biomineralization associated)
- ALPG (alkaline phosphatase, germ cell)
- ALPP (alkaline phosphatase, placental)
- PHEX (phosphate regulating endopeptidase X-linked)
- MEPE (matrix extracellular phosphoglycoprotein)
- SLC34A3 (solute carrier family 34 member 3)
- KNTC1 (kinetochore associated 1)
- BGLAP (bone gamma-carboxyglutamate protein)
- CYP27B1 (cytochrome P450 family 27 subfamily B member 1)
- VDR (vitamin D receptor)
- EMP1 (epithelial membrane protein 1)
- KL (klotho)
- SPTA1 (spectrin alpha, erythrocytic 1)
- FGF1 (fibroblast growth factor 1)
- SFRP4 (secreted frizzled related protein 4)
- SLC34A1 (solute carrier family 34 member 1)
- CALCA (calcitonin related polypeptide alpha)
- KHDRBS3 (KH RNA binding domain containing, signal transduction associated 3)
- DMP1 (dentin matrix acidic phosphoprotein 1)
- ENPP1 (ectonucleotide pyrophosphatase/phosphodiesterase 1)
- GC (GC vitamin D binding protein)
- CLCN5 (Cl-/H+ antiporter 5)
- FAM20C (FAM20C golgi associated secretory pathway kinase)
- S100G (S100 calcium binding protein G)
- ZNF484 (zinc finger protein 484)
- CYP24A1 (cytochrome P450 family 24 subfamily A member 1)
- TRPV6 (transient receptor potential cation channel subfamily V member 6)
- MGAM (maltase-glucoamylase)
- SLC9C1 (solute carrier family 9 member C1)
- FRZB (frizzled related protein)
- FGF7 (fibroblast growth factor 7)
- ALB (albumin)
- FAM20B (FAM20B glycosaminoglycan xylosylkinase)
- ACP3 (acid phosphatase 3)
- SFRP1 (secreted frizzled related protein 1)
- FDXR (ferredoxin reductase)
- SLC9B2 (solute carrier family 9 member B2)
- HYI (hydroxypyruvate isomerase (putative))
- SST (somatostatin)
- SOST (sclerostin)
- NHERF1 (NHERF family PDZ scaffold protein 1)
- GCM2 (GCM transcription factor 2)
- PTHLH (parathyroid hormone like hormone)
- LIN37 (lin-37 DREAM MuvB core complex component)
- GNAS (GNAS complex locus)
- B2M (beta-2-microglobulin)
- SPP1 (secreted phosphoprotein 1)
- SLC20A1 (solute carrier family 20 member 1)
- CYP2R1 (cytochrome P450 family 2 subfamily R member 1)
- GALNT3 (polypeptide N-acetylgalactosaminyltransferase 3)
- SP7 (Sp7 transcription factor)
- TLL1 (tolloid like 1)
- AP1M2 (adaptor related protein complex 1 subunit mu 2)
- CASR (calcium sensing receptor)
- IBSP (integrin binding sialoprotein)
- BBX (BBX high mobility group box domain containing)
- OSCAR (osteoclast associated Ig-like receptor)
- AP2M1 (adaptor related protein complex 2 subunit mu 1)
- LTO1 (LTO1 maturation factor of ABCE1)
- FAM20A (FAM20A golgi associated secretory pathway pseudokinase)
- RUNX2 (RUNX family transcription factor 2)
- HEBP1 (heme binding protein 1)
- BMP2 (bone morphogenetic protein 2)
- PPT1 (palmitoyl-protein thioesterase 1)
- SDF4 (stromal cell derived factor 4)
- SOSTDC1 (sclerostin domain containing 1)
- FGF19 (fibroblast growth factor 19)
- NR1I2 (nuclear receptor subfamily 1 group I member 2)
- STC1 (stanniocalcin 1)
- FGFR1 (fibroblast growth factor receptor 1)
- XPO4 (exportin 4)
- CUBN (cubilin)
- DSPP (dentin sialophosphoprotein)
- IL1RAP (interleukin 1 receptor accessory protein)
- FURIN (furin, paired basic amino acid cleaving enzyme)
- HSPG2 (heparan sulfate proteoglycan 2)
- SSTR1 (somatostatin receptor 1)
- TNFRSF11A (TNF receptor superfamily member 11a)
- CALB1 (calbindin 1)
- COL1A2 (collagen type I alpha 2 chain)
- FGF6 (fibroblast growth factor 6)
- IGF1 (insulin like growth factor 1)
- MGP (matrix Gla protein)
- TIGAR (TP53 induced glycolysis regulatory phosphatase)
- SLC20A2 (solute carrier family 20 member 2)
- LRP5 (LDL receptor related protein 5)
- CTSK (cathepsin K)

Gene set: osteomalacia
A bone remodeling disease that has_material_basis_in a vitamin D deficiency which results_in softening located_in bone. (Human Disease Ontology, DOID_10573)
